# integral component of endoplasmic reticulum membrane

Organism: Homo sapiens
Source: miEAA, miRPathDB GO Cellular component mature

microRNAs (7):
hsa-miR-335-3p, hsa-miR-2110, hsa-miR-6810-5p, hsa-miR-95-3p, hsa-miR-5692a, hsa-miR-187-5p, hsa-miR-324-3p
